Organism: Homo sapiens
Source: miEAA, NPInter mature

microRNAs (79):
hsa-miR-126-3p hsa-miR-103b hsa-miR-223-3p hsa-miR-181b-5p hsa-miR-548t-5p hsa-miR-545-3p hsa-miR-646 hsa-miR-616-3p hsa-miR-330-3p hsa-miR-15a-3p hsa-miR-5590-3p hsa-miR-936 hsa-miR-194-5p hsa-miR-217-5p hsa-miR-501-3p hsa-miR-139-3p hsa-miR-4282 hsa-miR-20a-3p hsa-miR-30e-3p hsa-miR-222-3p hsa-miR-25-3p hsa-miR-221-3p hsa-miR-503-5p hsa-miR-219a-1-3p hsa-miR-656-3p
hsa-miR-374b-3p hsa-miR-129-5p hsa-miR-409-5p hsa-miR-363-3p hsa-miR-1305 hsa-miR-551b-3p hsa-miR-15b-3p hsa-miR-199b-3p hsa-miR-199a-3p hsa-miR-103a-2-5p hsa-miR-29a-3p hsa-miR-579-3p hsa-miR-16-1-3p hsa-miR-891b hsa-miR-3142 hsa-miR-374a-3p hsa-miR-3120-3p hsa-miR-369-3p hsa-miR-4325 hsa-miR-498-5p hsa-miR-323a-3p hsa-miR-6766-3p hsa-miR-450b-3p hsa-miR-3129-5p hsa-miR-30a-3p
hsa-miR-30d-3p hsa-miR-92b-3p hsa-miR-520f-3p hsa-miR-195-3p hsa-miR-497-3p hsa-miR-3127-5p hsa-miR-548v hsa-miR-431-3p hsa-miR-299-3p hsa-miR-107 hsa-miR-3143 hsa-miR-548p hsa-miR-92a-1-5p hsa-miR-6838-5p hsa-miR-152-3p hsa-miR-424-3p hsa-miR-1279 hsa-miR-502-5p hsa-miR-21-3p hsa-miR-376b-3p hsa-miR-590-3p hsa-miR-32-3p hsa-miR-367-3p hsa-miR-186-3p hsa-miR-4782-3p
hsa-miR-376a-3p hsa-miR-182-3p hsa-miR-488-3p hsa-miR-137-3p

microRNA set: CD2AP
